Organism: Canis lupus familiaris
Source: Gene Ontology annotations
Aspect: biological process
Evidence codes: IBA biological aspect of ancestor; IEA electronic annotation

Genes annotated directly (4):
- ASL (argininosuccinate lyase): involved in, IEA
- ASS1 (argininosuccinate synthase 1): involved in, IEA; IBA
- NAGS (N-acetylglutamate synthase): involved in, IEA; IBA
- OTC (ornithine transcarbamylase): involved in, IBA

GO term: L-arginine biosynthetic process
The chemical reactions and pathways resulting in the formation of arginine, 2-amino-5-(carbamimidamido)pentanoic acid.
Identifier: GO:0006526
Synonyms: arginine anabolism; arginine biosynthesis; arginine formation; arginine synthesis
Parent terms: is a arginine metabolic process; is a glutamate family amino acid biosynthetic process
